Organism: Mus musculus
Source: MSigDB 2026.2.Mm, Mammalian Phenotype Ontology

Members (6):
Ntrk3 Smad6 Efnb2 Adam17 Hbegf Zfpm2

Gene list: MP_ENLARGED_PULMONARY_VALVE
an increase in the total area occupied by the pulmonary valve
Exact source: MP:0010600
